# negative regulation of cell migration involved in sprouting angiogenesis

Organism: Homo sapiens
Source: miEAA, miRPathDB GO Biological process mature

microRNAs (15):
- hsa-miR-155-5p
- hsa-miR-296-5p
- hsa-miR-130a-3p
- hsa-miR-146a-5p
- hsa-miR-200b-3p
- hsa-miR-320c
- hsa-miR-4495
- hsa-miR-200c-3p
- hsa-miR-92a-2-5p
- hsa-miR-152-3p
- hsa-miR-3175
- hsa-miR-1277-3p
- hsa-miR-30b-5p
- hsa-miR-31-3p
- hsa-miR-31-5p
